Organism: Homo sapiens
Source: Enrichr library Rummagene kinases
Set type: gene sets mined from supplementary tables of open-access papers
Resource: https://rummagene.com/

Genes (14):
- ZNF423 (zinc finger protein 423)
- SNRPE (small nuclear ribonucleoprotein polypeptide E)
- RBMS3 (RNA binding motif single stranded interacting protein 3)
- PDE3A (phosphodiesterase 3A)
- LRRC4C (leucine rich repeat containing 4C)
- TCF4 (transcription factor 4)
- CRISPLD2 (cysteine rich secretory protein LCCL domain containing 2)
- POPDC3 (popeye domain cAMP effector 3)
- SRSF10 (serine and arginine rich splicing factor 10)
- DAB1 (DAB adaptor protein 1)
- FRAS1 (Fraser extracellular matrix complex subunit 1)
- RGS20 (regulator of G protein signaling 20)
- SMPDL3A (sphingomyelin phosphodiesterase acid like 3A)
- CLEC3B (C-type lectin domain family 3 member B)

Gene list: PMC6308911-mmc1.xlsx-ChEA IR IGH NGH-Unnamed 40 INSR
Study: PMC6308911
